# pronephros

Organism: Rattus norvegicus
Source: TISSUES (Jensen lab), knowledge channel; confidence from 1 to 5
Aspect: BrendaTissueOBO

1. The primordial kidney; a vestigial excretory structure or its rudiments developing in the embryo at four weeks, before the mesonephros. Although nonfunctional, its duct is later used by the mesonephros, which arises caudal to it. 2. The definitive excretory organ of primitive fishes.

Genes annotated directly (2):
- Gjc1 (gap junction protein, gamma 1): confidence 4, UniProtKB-RC
- Igf2bp1 (insulin-like growth factor 2 mRNA binding protein 1): confidence 4, UniProtKB-RC

Identifier: BTO:0001541
Parent terms: part of embryo
